Progressive Neurological Conditions (part 11 of 15)
Homo sapiens, PanelApp Australia gene panels (green: diagnostic grade; amber: borderline; red: low evidence)

Parent terms: is a Neurology and neurodevelopmental disorders

Genes on the panel, continued:
- PNPT1: green, (biallelic; Combined oxidative phosphorylation deficiency 13 (MIM#614932); Deafness, autosomal recessive 70 (MIM#614934)) PMID:31752325 PMID:28645153; (biallelic; Combined oxidative phosphorylation deficiency 13, MIM# 614932) PMID:33158637 PMID:31752325; (monoallelic; Spinocerebellar ataxia 25, MIM#	608703) PMID:35411967 PMID:37935417
- PODXL: red, (biallelic; juvenile-onset Parkinson disease) PMID:26864383; (unknown; juvenile-onset Parkinson disease) PMID:26864383 PMID:20706633
- POFUT1: amber, (monoallelic; Dowling-Degos disease 2 (MIM# 615327)) PMID:23684010 PMID:29452367
- POGLUT1: green, (biallelic; Muscular dystrophy, limb-girdle, autosomal recessive 21 (MIM#617232)) PMID:27807076 PMID:29034878 | red, (biallelic; Muscular dystrophy, limb-girdle, autosomal recessive 21 (MIM# 617232), Dowling-Degos disease 4 (MIM# 615696)) PMID:27807076 PMID:24387993
- POGZ (pogo transposable element derived with ZNF domain): green, (monoallelic; White-Sutton syndrome MIM#616364) PMID:31136090
- POLA2: green, (biallelic; Telomere biology syndrome MONDO:0100137) PMID:39616267
- POLG: green, (both monoallelic and biallelic; Mitochondrial DNA depletion syndrome 4A (Alpers type) MIM#203700; Mitochondrial DNA depletion syndrome 4B (MNGIE type) MIM#613662) PMID:30451971; (biallelic; Mitochondrial recessive ataxia syndrome (includes SANDO and SCAE) 607459) PMID:20301791; (both monoallelic and biallelic; Mitochondrial DNA depletion syndrome 4B (MNGIE type) 613662; Mitochondrial recessive ataxia syndrome (includes SANDO and SCAE) 607459) PMID:30451971; (biallelic; Mitochondrial DNA depletion syndrome 4A (Alpers type) MIM#203700; Mitochondrial DNA depletion syndrome 4B (MNGIE type) MIM#613662); 3 more | amber, (biallelic; Mitochondrial DNA depletion syndrome 4a	MONDO:0008758) PMID:15477547 PMID:14694057
- POLG2: green, (both monoallelic and biallelic; Progressive external ophthalmoplegia with mitochondrial DNA deletions, autosomal dominant 4, MIM# 610131; Mitochondrial DNA depletion syndrome 16 , MIM# 618528) PMID:16685652 PMID:21555342; (monoallelic; Progressive external ophthalmoplegia with mitochondrial DNA deletions, autosomal dominant 4, MIM# 610131) PMID:16685652 PMID:21555342 | amber, (monoallelic; Progressive external ophthalmoplegia with mitochondrial DNA deletions, autosomal dominant 4 MIM#610131); (monoallelic; Progressive external ophthalmoplegia with mitochondrial DNA deletions, autosomal dominant 4 610131) PMID:25655951
- POLR1A: amber, (monoallelic; Acrofacial dysostosis, Cincinnati type MIM#616462); (biallelic; Leukodystrophy, hypomyelinating, 27, MIM# 620675) PMID:28051070 PMID:36917474
- POLR1C (RNA polymerase I and III subunit C): green, (biallelic; Leukodystrophy, hypomyelinating, 11, MIM#	616494) PMID:26151409 PMID:32042905
- POLR3A: green, (biallelic; POLR3A-related disorder MONDO:0700276) PMID:21855841; (biallelic; POLR3A-related disorder MONDO:0700276) PMID:32600288 PMID:32373668; (biallelic; POLR3A-related disorder MONDO:0700276); (biallelic; Spastic ataxia) PMID:31637490
- POLR3B: green, (biallelic; Leukodystrophy, hypomyelinating, 8, with or without oligodontia and/or hypogonadotropic hypogonadism, MIM#614381) PMID:22036171 PMID:22036172; (monoallelic; Charcot-Marie-Tooth disease, demyelinating, type 1I, MIM# 619742); (biallelic; Leukodystrophy, hypomyelinating, 8, with or without oligodontia and/or hypogonadotropic hypogonadism, MIM#	614381) PMID:27512013 PMID:22036171; (monoallelic; ataxia, spasticity, and demyelinating neuropathy) PMID:33417887
- POLR3D: red, (biallelic; Leukodystrophy, MONDO:0019046, POLR3D-related) PMID:37915380
- POLR3K: green, (biallelic; POLR3-related leukodystrophy MONDO:0700282) PMID:30584594 PMID:33659930
- POLRMT: green, (both monoallelic and biallelic; Combined oxidative phosphorylation deficiency 55, MIM# 619743; intellectual disability) PMID:33602924
- POMGNT1: green, (biallelic; Myopathy caused by variation in POMGNT1 MONDO:0700068); (biallelic; Muscular dystrophy-dystroglycanopathy (congenital with brain and eye anomalies, type A, 8 MIM#614830) PMID:27391550 PMID:26908613; (biallelic; Muscular dystrophy-dystroglycanopathy (limb-girdle) type C, 8 MIM#618135) PMID:27391550 PMID:26908613
- POMGNT2 (protein O-linked mannose N-acetylglucosaminyltransferase 2 (beta 1,4-)): green, (biallelic; Muscular dystrophy-dystroglycanopathy (congenital with brain and eye anomalies, type A, 8, 614830); (biallelic; Myopathy caused by variation in POMGNT2 MONDO:0700069) | amber, (biallelic; Muscular dystrophy-dystroglycanopathy (congenital with brain and eye anomalies), type A, 8 MIM#614830)
- POMK: green, (biallelic) | amber, (biallelic; Muscular dystrophy-dystroglycanopathy (congenital with brain and eye anomalies), type A, 12 MIM#615249); (biallelic; ?Muscular dystrophy-dystroglycanopathy (limb-girdle) type C, 12, 616094; Muscular dystrophy-dystroglycanopathy (congenital with brain and eye anomalies), type A) PMID:24556084 PMID:24925318
- POMT1: green, (biallelic; Muscular dystrophy-dystroglycanopathy (congenital with brain and eye anomalies), type); (biallelic; Muscular dystrophy-dystroglycanopathy (congenital with brain and eye anomalies), type A, 1, MIM# 236670); (biallelic; Myopathy caused by variation in POMT1 MONDO:0700070)
- POMT2 (protein O-mannosyltransferase 2): green, (biallelic; Muscular dystrophy-dystroglycanopathy (congenital with brain and eye anomalies), type); (biallelic; Muscular dystrophy-dystroglycanopathy (congenital with brain and eye anomalies), type A, 2 613150; Muscular dystrophy-dystroglycanopathy (congenital with mental) | amber, (biallelic; Muscular dystrophy-dystroglycanopathy (congenital with brain and eye anomalies), type A, 2, MIM#613150)
- POPDC1: green, (biallelic; Muscular dystrophy, limb-girdle, autosomal recessive 25 616812)
- POPDC3: green, (biallelic; Muscular dystrophy, limb-girdle, autosomal recessive 26, MIM#	618848) PMID:31610034
- POR: green, (biallelic; Antley-Bixler syndrome with genital anomalies and disordered steroidogenesis 201750; Disordered steroidogenesis due to cytochrome P450 oxidoreductase 613571) PMID:27604308 PMID:14758361
- POU3F3 (POU class 3 homeobox 3): amber, (monoallelic; Snijders Blok-Fisher syndrome	MIM#618604) PMID:31303265 PMID:33645921
- POU4F1: green, (monoallelic; Ataxia; intention tremor) PMID:33783914 PMID:8876243
- PPA1 (inorganic pyrophosphatase 1): red, (biallelic; Galactosaemia, MONDO:0018116) PMID:37999237
- PPA2: green, (biallelic; Sudden cardiac failure, alcohol-induced, 617223; Sudden cardiac failure, infantile, 617222) PMID:27523598 PMID:34400813
- PPARG: red, (unknown)
- PPCS: green, (biallelic; Cardiomyopathy, dilated, 2C, MIM# 618189) PMID:29754768 PMID:35616428
- PPFIA3: green, (monoallelic; Paul-Chao neurodevelopmental syndrome, MIM# 621122) PMID:38723631
- PPFIBP1: green, (biallelic; Neurodevelopmental disorder with seizures, microcephaly, and brain abnormalities, MIM# 620024) PMID:35830857
- PPIA (peptidylprolyl isomerase A): red, (monoallelic; amyotrophic lateral sclerosis, MONDO:0004976, PPIA-associated) PMID:34972208
- PPIL1: green, (biallelic; Pontocerebellar hypoplasia, type 14, MIM# 619301; microcephaly) PMID:33220177
- PPOX: green, (both monoallelic and biallelic; Porphyria variegata	MIM#176200) PMID:25778941 PMID:9811936; (both monoallelic and biallelic; Porphyria variegata, MIM#	176200; Variegate porphyria, childhood-onset, MIM# 620483) PMID:9811936 PMID:11286631
- PPP1CB: amber, (monoallelic; Noonan syndrome-like disorder with loose anagen hair 2	MIM#617506) PMID:33333793 PMID:30236064
- PPP1R21: green, (biallelic; Neurodevelopmental disorder with hypotonia, facial dysmorphism, and brain abnormalities, MIM# 619383; Hypotonia) PMID:30520571
- PPP1R3F (protein phosphatase 1 regulatory subunit 3F): amber, (x-linked; Neurodevelopmental Disorder, MONDO:0700092,PPP1R3F-related) PMID:37531237
- PPP2CA: green, (monoallelic; Neurodevelopmental disorder and language delay with or without structural brain abnormalities, MIM#618354) PMID:30595372
- PPP2R1A: green, (monoallelic; Mental retardation, autosomal dominant 36, MIM#616362; Microcephaly-corpus callosum hypoplasia-intellectual disability-facial dysmorphism syndrome, MONDO:001460) PMID:26168268
- PPP2R2B: amber, (monoallelic; Neurodevelopmental disorder MONDO:0700092, PPP2R2B-related) PMID:25356899 PMID:39565297
- PPP2R5D: green, (monoallelic; Houge-Janssens syndrome 1 MIM#616355) PMID:26168268 PMID:29296277; (monoallelic; Early onset Parkinsonism; Houge-Janssens syndrome 1, MIM#616355) PMID:33338668 PMID:32743835
- PPP3CA (protein phosphatase 3 catalytic subunit alpha): green, (monoallelic; Developmental and epileptic encephalopathy 91, MIM#617711) PMID:29432562 PMID:32593294
- PPT1: green, (biallelic; Ceroid lipofuscinosis, neuronal, 1, MIM# 256730; MONDO:0009744) PMID:7637805 PMID:9425237 | amber, (biallelic; Ceroid lipofuscinosis, neuronal, 1 256730) PMID:5706364 PMID:8576553
- PRDM12 (PR/SET domain 12): green, (biallelic; insensitivity to pain; Neuropathy, hereditary sensory and autonomic, type VIII, MIM# 616488) PMID:26975306 PMID:25891934; (biallelic; Neuropathy, hereditary sensory and autonomic, type VIII, MIM# 616488; MONDO:0014662) PMID:26005867 PMID:33789102
- PRDM8: red, (biallelic; ?Epilepsy, progressive myoclonic, 10 MIM#616640) PMID:35034233
- PRDX3: green, (biallelic; Cerebellar ataxia MONDO:0000437, PRDX3-related) PMID:33889951
- PREPL: green, (biallelic; Myasthenic syndrome, congenital, 22 MIM#616224; hypotonia-cystinuria syndrome) PMID:28726805 PMID:27604308
- PRF1: red, (biallelic; Hemophagocytic lymphohistiocytosis, familial, 2 603553) PMID:23443029 PMID:21959744
- PRICKLE1: red, (both monoallelic and biallelic; Epilepsy, progressive myoclonic 1B, MIM# 612437) PMID:34597683 PMID:30564977; (biallelic; Progressive myoclonic epilepsy 1B, 612437; Progressive Myoclonus Epilepsy with Ataxia) PMID:20301774
- PRICKLE2: amber, (monoallelic; Neurodevelopmental disorder MONDO:0700092, PRICKLE2-related) PMID:34092786 PMID:21276947
- PRIMA1: red, (biallelic; Frontal Lobe Epilepsy MONDO:0002612)
- PRKAG2: green, (monoallelic; Glycogen storage disease of heart, lethal congenital, MIM# 261740) PMID:15877279 PMID:17667862; (monoallelic; Wolff-Parkinson-White syndrome        194200; Cardiomyopathy, hypertrophic 6        600858) PMID:15766830 PMID:31049239
- PRKCG: green, (monoallelic; Spinocerebellar ataxia 14, MIM# 605361; Myoclonus) | amber, (monoallelic; Spinocerebellar ataxia 14, MIM# 605361) PMID:34292398
- PRKCH: red, (biallelic; Alzheimer disease, MONDO:0004975, PRKCH-related) PMID:40591711
- PRKN: green, (biallelic; Disorders of mitochondrial protein quality control; Parkinson disease MONDO:0005180) PMID:29884839 PMID:38069350; (biallelic; Parkinson disease, juvenile, type 2 MIM#600116); (biallelic; juvenile parkinsonism/dystonia; Parkinson disease, juvenile, type 2); (biallelic; autosomal recessive juvenile Parkinson disease 2 MONDO:0010820)
- PRKRA: green, (biallelic; Dystonia 16, MIM# 612067; MONDO:0012789) PMID:18243799 PMID:25142429; (biallelic; dystonia 16 MONDO:0012789) PMID:33502045
- PRMT1: green, (monoallelic; Neurodevelopmental disorder, MONDO:0700092, PRMT1-related) PMID:39937650
- PRMT7: green, (biallelic; Short stature, brachydactyly, intellectual developmental disability, and seizures, MIM# 617157) PMID:26437029 PMID:27718516
- PRMT9: green, (biallelic; Neurodevelopmental disorder, MONDO:0700092, PRMT9-related) PMID:38561334 PMID:41260215
- PRNP: green, (monoallelic; Cerebral amyloid angiopathy, PRNP-related,	137440) PMID:27716661 PMID:24224623; (monoallelic; inherited Creutzfeldt-Jakob disease MONDO:0007403; Gerstmann-Straussler-Scheinker syndrome MONDO:0007656) PMID:20301407; (monoallelic; Prion Disease (MIM#176640); Creutzfeldt-Jakob disease (MIM#123400)) PMID:27910931; (monoallelic; Prion diseases; peripheral neuropathy) PMID:31953922 PMID:31907995; 3 more
- PRODH: green, (biallelic; Hyperprolinemia, type I	239500; Proline oxidase deficiency) PMID:17412540 PMID:12217952 | amber, (biallelic; Hyperprolinemia, type I, MIM# 239500; Proline oxidase deficiency) PMID:17412540 PMID:12217952
- PRORP (protein only RNase P catalytic subunit): green, (biallelic; Combined oxidative phosphorylation deficiency 54, MIM#	619737)
- PRPF8: green, (monoallelic; Neurodevelopmental disorder MONDO:0700092, PRPF8-related; Retinitis pigmentosa 13 - MIM#600059) PMID:35543142
- PRPH: amber, (both monoallelic and biallelic; {Amyotrophic lateral sclerosis, susceptibility to}, 105400) PMID:20363051 PMID:15322088; (biallelic; Hereditary motor and sensory neuropathy MONDO:0015358, PRPH-related) PMID:20363051 PMID:15322088
- PRPS1: green, (x-linked; Arts syndrome 301835; Charcot-Marie-Tooth disease, X-linked recessive, 5 311070); (x-linked; Charcot Marie Tooth disease, X linked recessive, 5, 311070; HMSN) PMID:17701900 PMID:24285972 | amber, (x-linked; Adult-onset progressive ataxia, congenital strabismus, infantile-onset hearing loss, retinal dystrophy) PMID:33898739 PMID:28967191
- PRRT2: green, (monoallelic; Episodic kinesigenic dyskinesia 1, MIM# 128200; MONDO:0007494) PMID:22101681 PMID:22120146; (both monoallelic and biallelic; PRRT2-associated paroxysmal movement disorder MONDO:0100556) PMID:26598494 PMID:31193310; (both monoallelic and biallelic; PRRT2-associated paroxysmal movement disorder MONDO:0100556) PMID:33126500; (both monoallelic and biallelic; PRRT2-associated paroxysmal movement disorder MONDO:0100556) PMID:30501978 PMID:30713971
- PRUNE1: green, (biallelic; Neurodevelopmental disorder with microcephaly, hypotonia, and variable brain anomalies MIM#617481) PMID:26539891
- PRX (periaxin): green, (biallelic; Charcot-Marie-Tooth disease type 4 MONDO:0018995) PMID:11133365 PMID:11157804
- PSAP: green, (both monoallelic and biallelic; Combined SAP deficiency, MIM# 611721; Encephalopathy due to prosaposin deficiency, MONDO:0012719) PMID:32201884 PMID:10682309; (monoallelic; Parkinson disease 24, autosomal dominant, susceptibility to, MIM# 619491) PMID:32201884; (biallelic; Combined SAP deficiency, MIM# 611721; Encephalopathy due to prosaposin deficiency, MONDO:0012719) PMID:10682309 PMID:1371116; (biallelic; Metachromatic leukodystrophy due to SAP-b deficiency, MIM#	249900)
- PSAT1: green, (biallelic; Phosphoserine aminotransferase deficiency MIM#610992; Neu-Laxova syndrome 2 MIM#616038) PMID:32077105 | amber, (biallelic; Phosphoserine aminotransferase deficiency, MIM#610992) PMID:17436247 PMID:26610677 | red, (biallelic; Neu-Laxova syndrome 2 616038; ?Phosphoserine aminotransferase deficiency 610992)
- PSEN1: green, (monoallelic; Alzheimer disease, type 3, with spastic paraparesis and apraxia, MIM# 607822) PMID:33274538; (monoallelic; Alzheimer disease 3 MONDO:0011913) PMID:3548932 PMID:34843019; (monoallelic; Alzheimer disease, type 3 (MIM#607822; MONDO:0011913)) PMID:22503161 PMID:20301340; (monoallelic; Frontotemporal dementia, MIM# 600274; Dystonia) PMID:28664294 PMID:12810495; 1 more | red, (monoallelic; Neurodegeneration with brain iron accumulation; Frontotemporal dementia, MIM# 600274) PMID:28664294
- PSEN2: green, (monoallelic; early-onset autosomal dominant Alzheimer disease MONDO:0015140) PMID:36845656; (monoallelic; Alzheimer disease-4 (MIM#606889)) PMID:22503161 PMID:20301340 | red, (monoallelic; Parkinsonism; Alzheimer disease-4 MIM#606889) PMID:22118943 PMID:26422362
- PSMB8: red, (biallelic; Proteasome-associated autoinflammatory syndrome 1 and digenic forms, MIM# 256040) PMID:28895430 PMID:23768303
- PSMC3 (proteasome 26S subunit, ATPase 3): amber, (biallelic; Deafness, cataract, impaired intellectual development, and polyneuropathy, MIM#619354) PMID:32500975
- PSMF1: green, (biallelic; Complex neurodevelopmental disorder with motor features, MONDO:0100516, PSMF1-related)
- PSMG2: red, (biallelic; Proteasome-associated autoinflammatory syndrome 4,	MIM# 619183) PMID:30664889
- PSPH: green, (biallelic; Phosphoserine phosphatase deficiency MIM#614023; Disorders of serine, glycine or glycerate metabolism) PMID:14673469 PMID:25080166 | amber, (biallelic; Phosphoserine phosphatase deficiency, MIM#614023) PMID:25080166 PMID:26589312
- PTBP1 (polypyrimidine tract binding protein 1): red, (unknown)
- PTCD1: red, (biallelic; Cardiomyopathy MONDO:0004994, PTCD1-related) PMID:25058219
- PTCD3: green, (biallelic; Combined oxidative phosphorylation deficiency-51, MIM#619057; Mental retardation) PMID:30607703 PMID:19427859
- PTCH1 (patched 1): red, (monoallelic; Holoprosencephaly 7, MIM# 610828) PMID:11941477 PMID:17001668
- PTEN: green, (monoallelic; Cowden syndrome 1, MIM#158350) PMID:9832032 PMID:29033429; (monoallelic; Cowden syndrome 1, MIM# 158350) PMID:29720545 PMID:29152901
- PTF1A: amber, (biallelic; Pancreatic and cerebellar agenesis, MIM#609069) PMID:21749365 PMID:15543146
- PTH: red, (both monoallelic and biallelic; Hypoparathyroidism, familial isolated 1, MIM# 146200) PMID:29383229
- PTPA: amber, (both monoallelic and biallelic; Intellectual disability, MONDO: 36073231, PTPA-related; Parkinson disease MONDO:0005180, PTPA-related) PMID:36073231 PMID:37448355
- PTPMT1: green, (biallelic; Neurodevelopmental disorder with ataxia and brain abnormalities, MIM# 621199) PMID:39279645 PMID:37672386
- PTPN23: green, (biallelic; Neurodevelopmental disorder and structural brain anomalies with or without seizures and spasticity, MIM# 618890) PMID:31395947 PMID:29899372
- PTRH2: green, (biallelic; Infantile multisystem neurologic, endocrine, and pancreatic disease (IMNPED) (MIM#616263); Infantile-onset multisystem disease with intellectual disability, mic) PMID:25574476 PMID:27129381; (biallelic; Infantile multi-system neurologic, endocrine, and pancreatic disease, 616263) PMID:25558065 PMID:25574476; (biallelic; Miscellaneous disorders associated with mitochondrial dysfunction; neurologic, endocrine, and pancreatic disease, multisystem, infantile-onset 1 MONDO:8000012) PMID:29884839 PMID:37239392
- PTRHD1: green, (biallelic; Neurodevelopmental disorder with early-onset parkinsonism and behavioral abnormalities, MIM# 620747) PMID:27753167 PMID:27134041
- PTS: green, (biallelic; Hyperphenylalaninemia, BH4-deficient, A, 261640; 6-Pyruvoyltetrahydropterin Synthase Deficiency); (biallelic; Hyperphenylalaninemia, BH4-deficient, A, MIM# 261640); (biallelic); (biallelic; Hyperphenylalaninemia, BH4-deficient, A, MIM# 261640) PMID:9222755 | red, (biallelic; Hyperphenylalaninemia, BH4-deficient, A, MIM# 261640) PMID:16601879 PMID:32734340
- PUM1 (pumilio RNA binding family member 1): green, (monoallelic; Spinocerebellar ataxia 47, 617931); (monoallelic; Neurodevelopmental disorder with motor abnormalities, seizures, and facial dysmorphism, MIM# 620719) PMID:29474920 PMID:25768905
- PURA: green, (monoallelic; Neurodevelopmental disorder with neonatal respiratory insufficiency, hypotonia, and feeding difficulties (OMIM 616158)) PMID:25439098 PMID:25342064
- PUS1: green, (biallelic; myopathy, lactic acidosis, and sideroblastic anemia 1 MONDO:0024553) PMID:25227147 PMID:17056637; (biallelic; Myopathy, lactic acidosis, and sideroblastic anaemia 1, MIM# 600462) PMID:25227147 PMID:17056637
- PUS3: green, (biallelic; Neurodevelopmental disorder with microcephaly and gray sclerae, MIM#	617051) PMID:36125428 PMID:30308082
- PYCR1: green, (biallelic; Cutis laxa, autosomal recessive, type IIB MIM#612940; Cutis laxa, autosomal recessive, type IIIB MIM#614438) PMID:19576563 PMID:27604308
- PYCR2: green, (biallelic; Leukodystrophy, hypomyelinating, 10, MIM# 616420) PMID:25865492 PMID:27130255
- PYGL: green, (biallelic; Glycogen storage disease VI, MIM# 232700) PMID:9529348 PMID:9536091
- PYGM: green, (both monoallelic and biallelic; McArdle disease, MIM# 232600; Disorder of glycogen metabolism MONDO:0002412, PYGM-related, AD) PMID:32386344; (biallelic; Glycogen storage disease V McArdle disease 232600 AR) PMID:32386344 | amber, (biallelic; McArdle disease (MIM#232600)) PMID:29143597 PMID:25914343
- PYROXD1: green, (biallelic; Myopathy, myofibrillar, 8, 617258; adult-onset limb girdle muscular dystrophy) PMID:30345904 PMID:30515627
- PYROXD2: red, (biallelic; Mitochondrial disease, MONDO:0044970) PMID:35055180
- QARS1 (glutaminyl-tRNA synthetase 1): green, (biallelic; Microcephaly, progressive, seizures, and cerebral and cerebellar atrophy, MIM# 615760) PMID:28620870 PMID:25471517
- QDPR: green, (biallelic; Hyperphenylalaninemia, BH4-deficient, C, MIM# 261630) PMID:11153907; (biallelic; Hyperphenylalaninemia, BH4-deficient, C, 261630; Dihydropteridine reductase deficiency); (biallelic; Hyperphenylalaninemia, BH4-deficient, C, MIM#261630; Dehydropteridin reductase deficiency, Infantile-onset dystonia); (biallelic; Hyperphenylalaninemia, BH4-deficient, C, MIM#261630) PMID:26006720 | red, (biallelic; Dihydropteridine Reductase (DHPR) Deficiency, MIM* 612676) PMID:2135679
- QRSL1: green, (biallelic; Combined oxidative phosphorylation deficiency 40 MIM#618835) PMID:26741492 PMID:29440775
- RAB11A: red, (monoallelic; Intellectual disability; seizures) PMID:29100083
- RAB11B: green, (monoallelic; Neurodevelopmental disorder with ataxic gait, absent speech, and decreased cortical white matter 617807) PMID:29106825
- RAB18: green, (biallelic; Warburg micro syndrome 3, MIM# 614222) PMID:11237903 PMID:23420520
- RAB1A: green, (monoallelic; neurodevelopmental disorder MONDO:0700092, RAB1A-related) PMID:37924809
- RAB32: green, (monoallelic; {Parkinson disease 26, autosomal dominant, susceptibility to}, MIM# 620923) PMID:38858457 PMID:38614108
- RAB39B: green, (x-linked; Intellectual developmental disorder, X-linked 72 MIM#300271; Waisman syndrome MIM#311510) PMID:4025396 PMID:11050621; (x-linked; Early-onset parkinsonism-intellectual disability syndrome MONDO:0010709) PMID:25434005 PMID:26399558 | red, (x-linked; Intellectual developmental disorder, X-linked 72, MIM# 300271) PMID:27943471
- RAB3A: green, (monoallelic; Spinocerebellar ataxia 52, MIM# 621535) PMID:40166812; (monoallelic; neurodevelopmental disorder MONDO:0700092) PMID:40166812
- RAB3GAP1: amber, (biallelic; Warburg micro syndrome 1, MIM#600118) PMID:20512159
- RAB3GAP2: green, (biallelic; Martsolf syndrome	212720) | amber, (biallelic; Martsolf syndrome, MIM#212720; Warburg micro syndrome 2, MIM#614225)
- RAB5C: green, (monoallelic; Neurodevelopmental disorder MONDO:0700092, RAB5C-related)
- RAB7A: green, (monoallelic; Charcot-Marie-Tooth disease, type 2B, MIM# 600882; MONDO:0010949) PMID:12545426 PMID:17060578; (monoallelic; Disorders of autophagy; Charcot-Marie-Tooth disease type 2 MONDO:0018993) PMID:35159308 PMID:36449254; (monoallelic; Charcot-Marie-Tooth disease, type 2B, MIM# 600882; MONDO:0010949) PMID:17060578 PMID:15455439
- RAC3: green, (monoallelic; Neurodevelopmental disorder with structural brain anomalies and dysmorphic facies, MIM#618577) PMID:35851598
- RAI1: green, (monoallelic; Smith-Magenis syndrome MIM#182290) PMID:36256819 PMID:11404004
- RALA: green, (monoallelic; Hiatt-Neu-Cooper neurodevelopmental syndrome, MIM# 619311; Intellectual disability) PMID:30500825
- RALGAPA1 (Ral GTPase activating protein catalytic subunit alpha 1): green, (biallelic; Neurodevelopmental disorder with hypotonia, neonatal respiratory insufficiency, and thermodysregulation MIM#618797) PMID:32004447
- RALGAPB: amber, (monoallelic; Neurodevelopmental disorders, autism)
- RANBP2: green, (monoallelic; {Encephalopathy, acute, infection-induced, 3, susceptibility to} MIM#608033); (monoallelic; {Encephalopathy, acute, infection-induced, 3, susceptibility to} MIM#608033) PMID:32426208 PMID:35485383
- RAPGEF2: red, (monoallelic; ?Epilepsy, familial adult myoclonic, 7 MIM# 618075) PMID:37021642 PMID:30351492; (monoallelic; Neurodevelopmental disorder, MONDO:0700092; amyotrophic lateral sclerosis MONDO:0004976) PMID:41556274 PMID:30636905
- RARS1: green, (biallelic; Leukodystrophy, hypomyelinating, 9 616140); (biallelic; Leukodystrophy, hypomyelinating, 9 (# 616140)) PMID:31814314
- RARS2: green, (biallelic; Pontocerebellar hypoplasia, type 6, MIM# 611523) PMID:17847012 PMID:25809939; (biallelic; Pontocerebellar hypoplasia, type 6 MIM#611523) PMID:31536827 | red, (biallelic; Pontocerebellar hypoplasia, type 6, 611523; early onset cerebellar ataxia) PMID:31429931 PMID:17847012
- RASA1: green, (monoallelic; Parkes Weber syndrome; Capillary malformation-arteriovenous malformation, 608354) PMID:14639529
- RBCK1: green, (biallelic; Polyglucosan body myopathy 1 with or without immunodeficiency 615895) PMID:29260357 PMID:29695863; (biallelic; Polyglucosan body myopathy 1 with or without immunodeficiency MIM#615895) PMID:23798481 PMID:23104095
- RBFOX1: green, (monoallelic; Neurodevelopmental disorder (MONDO:0700092), RBFOX1-related)
- RBFOX3: amber, (monoallelic; Neurodevelopmental disorder (MONDO:0700092), RBFOX3-related) PMID:35951651 PMID:36117209
- RBL2: amber, (biallelic; Brunet-Wagner neurodevelopmental syndrome, MIM# 619690) PMID:32105419
- RBM7: red, (biallelic; SMA-like spinal motor neuropathy; dHMN/dSMA) PMID:27193168
- RBMX: amber, (x-linked; Amyotrophic lateral sclerosis MONDO:0004976, RBMX-related) PMID:39263607
- RBP4: green, (both monoallelic and biallelic; Microphthalmia, isolated, with coloboma 10, MIM#	616428; Retinal dystrophy, iris coloboma, and comedogenic acne syndrome, MIM#	615147) PMID:9888420 PMID:23189188
- RCC1: green, (biallelic; Infection-induced acute-onset axonal neuropathy, MIM# 621333) PMID:40683276
- REEP1 (receptor accessory protein 1): green, (monoallelic; Spastic paraplegia 31, autosomal dominant, MIM#	610250) PMID:16826527 PMID:19034539; (monoallelic; Spastic paraplegia 31, autosomal dominant MIM#610250) PMID:23108492 PMID:22703882; (both monoallelic and biallelic (but biallelic mutations cause a more severe disease form); Spinal muscular atrophy, distal, autosomal recessive, 6, MIM#620011; Neuronopathy, distal hereditary motor, type VB MIM#614751) PMID:27066569 PMID:31872057
- REEP2: green, (both monoallelic and biallelic; Spastic paraplegia 72, dominant and recessive, MIM# 615625; MONDO:0014282) PMID:33526816 PMID:28491902
- RELN: green, (monoallelic; {Epilepsy, familial temporal lobe, 7}, MIM# 616436; MONDO:0014639) PMID:28142128 | red, (monoallelic; Myoclonus-dystonia syndrome MONDO:0000903) PMID:32334381 PMID:25648840
- REPS1: red, (biallelic; Neurodegeneration with brain iron accumulation 7 , MIM#	617916) PMID:29395073 PMID:40788509
- RERE: green, (monoallelic; Neurodevelopmental disorder with or without anomalies of the brain, eye, or heart, MIM# 616975) PMID:30896913 PMID:27087320
- RETREG1: green, (biallelic; Neuropathy, hereditary sensory and autonomic, type IIB, 613115; HSAN/SFN) PMID:19838196 PMID:24327336; (biallelic; Neuropathy, hereditary sensory and autonomic, type IIB, MIM# 613115; MONDO:0013142) PMID:19838196 PMID:21115472
- RFC1: green, (biallelic; Cerebellar ataxia, neuropathy, and vestibular areflexia syndrome OMIM 614575) PMID:30926972 PMID:33103729; (biallelic; Cerebellar ataxia, neuropathy, and vestibular areflexia syndrome MIM#614575) PMID:30926972 PMID:33103729
- RFT1: green, (biallelic; Congenital disorder of glycosylation, type In, MIM# 612015; RFT1-CDG, MONDO:0012783) PMID:18313027 PMID:19701946
- RFXANK: amber, (biallelic; Progressive Ataxia and Neurologic Regression; MHC class II deficiency, complementation group B MIM#209920) PMID:23314770
- RHEB: green, (other; Neurodevelopmental disorder MONDO:0700092, RHEB-related; Intellectual disability) PMID:31337748 PMID:29051493
- RHOBTB2: green, (monoallelic; Epileptic encephalopathy, early infantile, 64, MIM#	618004; Dystonia, hypertonia, movement disorder); (both monoallelic and biallelic; Epileptic encephalopathy, early infantile, 64, MIM#618004) PMID:29768694 PMID:29276004
- RIC3: red, (monoallelic; Parkinson disease) PMID:27055476 PMID:28153381
- RING1: green, (monoallelic; complex neurodevelopmental disorder, MONDO:0100038, RING1-related) PMID:29386386 PMID:41653922
- RINT1: green, (biallelic; Hereditary spastic paraplegia, MONDO:0019064, RINT1-related) PMID:37463447 PMID:38990652
- RMND1: green, (biallelic; Combined oxidative phosphorylation deficiency 11 MIM#614922) PMID:23022098 PMID:25604853; (biallelic; Combined oxidative phosphorylation deficiency 11 MIM#614922) PMID:18835491 PMID:23022099; (biallelic; Combined oxidative phosphorylation defect type 11 MONDO:0013969) PMID:23022099 PMID:25604853
- RMRP: green, (biallelic; Disorders of ribosomal biogenesis; cartilage-hair hypoplasia MONDO:0009595) PMID:29884839 PMID:38337186
- RNASEH1 (ribonuclease H1): green, (biallelic; Progressive external ophthalmoplegia with mitochondrial DNA deletions, autosomal recessive 2 MIM#616479) PMID:26094573 PMID:31258551
- RNASEH2A: green, (biallelic; Aicardi-Goutieres syndrome 4, MIM# 610333) PMID:17846997 PMID:16845400; (biallelic; Aicardi-Goutieres syndrome 4 MIM#610333) PMID:15870678 PMID:25604658; (biallelic; Aicardi-Goutieres syndrome 4, MIM#	610333) PMID:16845400 PMID:23592335 | red, (biallelic; Aicardi-Goutieres syndrome 4 MIM#610333) PMID:20131292
